# PMC4051124-1471-2164-15-256-S15.XLSX-WES IPD-RBCK1 1-Target RBCK1

Organism: Homo sapiens
Source: Enrichr library Rummagene transcription factors
Set type: gene sets mined from supplementary tables of open-access papers
Resource: https://rummagene.com/

Genes (489):
A2M, AAAS, ABCA1, ABCB5, ABCC12, ABHD6, ABL2, ABO, ACAD10, ACAD11, ACBD3, ACOX3, ACTL7B, ACVR1B, ADCK1, ADGRV1, AFDN, AFF3, AGO1, AHCYL2, AHNAK2, AK1, AKAP5, AKAP6, AKAP9,
ALG13, ALK, ALOX15, ALPK2, ALS2, AMPD3, AMZ2, ANAPC7, ANK2, ANK3, ANKFY1, ANKRD13C, AP3B1, APBA2, APOB, APP, ARAP2, ARHGAP24, ARHGAP25, ARHGEF39, ARMH4, ART1, ASB4, ATF7, ATP2B3,
ATP2C1, ATP6V1A, ATP7A, ATP9B, BCAR3, BCAS3, BCL2L11, BLTP2, BPHL, BPTF, BRAT1, BRF2, C1QTNF2, C1QTNF3, C2CD3, C5, C9, CABYR, CACHD1, CACNA1D, CACNA1H, CADM2, CADPS2, CALD1, CAMK1D,
CAMK1G, CAND1, CAPN3, CBARP, CCDC80, CCN1, CCT2, CDH3, CEP192, CERT1, CFDP1, CHD1, CHD1L, CHD5, CHD9, CHMP6, CHODL, CHRNA9, CILP, CNNM1, CNNM2, CNNM4, COL11A1, COL12A1, COL1A2,
COL4A1, CPD, CREB3L1, CREBBP, CSH1, CSH2, CSHL1, CSMD2, CTCFL, DCAF7, DCP1B, DCUN1D4, DDX20, DLAT, DNAAF4, DNAH11, DNAH3, DNAH5, DNAJB9, DNM3, DOCK11, DOP1A, DOP1B, DPP6, DPY19L4,
DPYSL5, DR1, DRG1, DST, DTHD1, DYNC2I1, EAPP, EID3, EIF5B, EMC1, EML4, ENTREP3, EPB41L4A, EPB41L4B, EPG5, EPHA10, EPHB1, EPHB2, ERBB3, ERI2, EXOC1, EXOSC10, FAM131A, FAM149A, FAM216A,
FAM221B, FAT3, FBXO28, FCER1A, FGD4, FGF12, FMO3, FN1, FRY, FSD2, FSIP2, FTMT, FUBP3, GABRA1, GAPT, GDE1, GH1, GH2, GIN1, GLI2, GNA14, GORAB, GPCPD1, GPR108, GPR155,
GPR161, GPRC5B, GRIA1, GRIP2, HAUS7, HES1, HHIPL2, HIF1AN, HIPK3, HK3, HLA-DQA1, HLA-DQA2, HMGXB4, HMOX2, HORMAD2, HOXD3, HSF5, HYKK, IFT140, INCENP, INO80, INTS6, IP6K1, IQGAP2, IQGAP3,
IRAG2, ITPR1, KAT5, KCNA2, KCNH5, KCNH7, KCNK2, KDM5A, KLHDC7B, KMT2C, KNG1, KRT40, KRTAP16-1, L3MBTL3, LAMA4, LARGE1, LAS1L, LCOR, LHFPL5, LIG3, LRP12, LRPPRC, LRRTM2, LTN1, MAGI1,
MAML1, MAN1A1, MAPK15, MAPKBP1, MCM3AP, MCM4, MCM9, MCUB, MDN1, MED23, MERTK, MIMS1, MINAR1, MLIP, MORF4L2, MPC1, MRI1, MRPL47, MS4A2, MSTN, MTMR6, MTOR, MUC16, MUC6, MYCL,
MYCLP1, MYH7B, MYO16, MYO18B, MYO6, MYO9A, MYOM1, MYPN, NAP1L3, NAT10, NAV2, NCOA2, NEBL, NEFL, NEFM, NEK1, NEK10, NETO1, NF1, NFRKB, NHSL1, NKRF, NRXN1, NT5DC3, NTS,
NUDT21, NUP214, NWD2, OR2L2, OR2L3, OR2L5, OR2L8, OR4D10, OR4K5, OR52N4, OR5C1, OR5T1, OR5T2, OR5T3, OR8D2, OR9K2, ORAI3, OTUD4, PCDH20, PCDHA4, PCDHGA9, PCDHGB1, PDE6A, PDZD2, PGAP1,
PHC2, PHRF1, PIK3R6, PLCB2, PLXNB2, POLA1, POLG, POU4F3, PPEF1, PPP2R5A, PRDM2, PRPF18, PRPF6, PRRG2, PRUNE2, PSKH1, PTAFR, PTCH1, PTK6, PUS3, PVR, PYCR1, PYROXD2, QRICH1, QSOX1,
RAF1, RALGAPB, RAPH1, RASGRP3, RBCK1, RBL1, RCN3, RFC2, RGMB, RHBDL1, RIMS1, RINT1, RNF19B, RNF212, RNF44, ROBO1, ROR2, RPLP0, RPLP0P6, RSPO2, RYR2, RYR3, S1PR4, SACS, SATL1,
SBNO1, SCLY, SCN4A, SDC1, SEC16B, SEC24C, SEC62, SEC63, SELENOO, SEMA4F, SENP7, SERAC1, SESTD1, SFMBT2, SFSWAP, SH3BGR, SH3PXD2A, SHOC1, SHPRH, SIM2, SLC15A5, SLC19A3, SLC22A10, SLC22A25, SLC22A9,
SLC24A1, SLC25A10, SLC25A25, SLC35G2, SLC39A10, SLC39A9, SLC3A1, SLC4A10, SLC4A1AP, SLC6A8, SLC7A14, SLC9A6, SLCO4C1, SMC2, SPAG5, SPATS2, SPEF2, SPIDR, SRRM2, STAG2, STARD8, STARD9, SUN1, SVEP1, SVOP,
SYNE1, SYNE2, TANC2, TAOK3, TAP1, TAS1R1, TBC1D14, TBC1D7, TDRD9, TENM4, TESK2, THADA, TJAP1, TKTL1, TLE4, TMC1, TMEM208, TMEM209, TMEM245, TMPRSS13, TMTC1, TNFAIP3, TOGARAM1, TONSL, TPRG1,
TROAP, TSLIG3B, TSPAN8, TSSC4, TTC39B, TTN, TXK, UBAP2L, UBN2, UBR3, UBR4, ULBP1, ULBP2, ULBP3, ULK4, UPB1, UQCC4, USH2A, USP13, USPL1, UTP6, VEGFB, VPS13A, VPS39, VPS45,
WAPL, WDFY3, WDR19, WDR36, WDR55, XPC, XPNPEP1, XRCC5, YLPM1, ZAN, ZBTB3, ZBTB44, ZBTB8A, ZBTB9, ZFAND2A, ZFHX3, ZMYM5, ZNF117, ZNF2, ZNF266, ZNF268, ZNF354A, ZNF365, ZNF462, ZNF484,
ZNF490, ZNF561, ZNF562, ZNF595, ZNF609, ZNF667, ZNF708, ZNF716, ZNF718, ZNF726, ZNF728, ZNF732, ZNF878, ZNF90

Study: PMC4051124
